Organism: Homo sapiens
Source: Rat Genome Database disease ontology annotations
Evidence codes: EXP inferred from experiment; IAGP association of genotype and phenotype; ISO sequence orthology; ISS sequence or structural similarity

Genes annotated directly (2):
- HAMP (hepcidin antimicrobial peptide): treatment, ISO PMID:20956801
- TF (transferrin): EXP from CTD PMID:11110675; IAGP from ClinVar; IAGP from OMIM; 7 more

Disease: atransferrinemia
A metal metabolism disorder that is characterized by transferrin deficiency, microcytic anemia, and iron loading, and has material basis in autosomal recessive inheritance of homozygous or compound heterozygous mutation in the structural gene for transferrin (TF) on chromosome 3q22.
Identifier: DOID:0050649
Synonyms: Congenital Atransferrinemia; Familial hypotransferrinemia; TF-RELATED CONDITION
Parent terms: is a autosomal recessive disease; is a metal metabolism disorder
